Gene set: early embryonic lethal WBPhenotype:0001100
Species: Caenorhabditis elegans
Database: WormEnrichr library RNAi Phenotypes WormBase 2018
Set type: genes associated with a phenotype

Genes (53):
- cdc-25.2 (M-phase inducer phosphatase;M-phase inducer phosphatase cdc-25.2)
- apc-11 (Anaphase-promoting complex subunit 11)
- rmd-1 (Regulator of microtubule dynamics protein 1)
- cyh-1 (Cyclin-H)
- acox-1.4 (Acyl-coenzyme A oxidase acox-1.4)
- sep-1 (Separin homolog sep-1)
- mcm-5 (DNA replication licensing factor mcm-5)
- mat-1 (Cell division cycle protein 27 homolog)
- lsy-22 (STI1 domain-containing protein)
- Y71G12B.5 (Apolipophorin)
- let-92 (Serine/threonine-protein phosphatase 2A catalytic subunit)
- air-2 (Aurora/IPL1-related protein kinase 2)
- klp-15 (Kinesin motor domain-containing protein)
- cdk-1 (Cyclin-dependent kinase 1)
- tlf-1 (TATA box-binding protein-like 1)
- klp-17 (Kinesin motor domain-containing protein)
- dib-1 (Thioredoxin-like protein)
- acox-1.2 (Acyl-coenzyme A oxidase acox-1.2)
- pdha-1 (Pyruvate dehydrogenase E1 component subunit alpha;putative pyruvate dehydrogenase E1 component subunit alpha, mitochondrial)
- eif-2alpha (Eukaryotic translation initiation factor 2 subunit 1)
- plk-1 (Serine/threonine-protein kinase plk-1)
- spt-16 (FACT complex subunit spt-16)
- rsr-1 (PWI domain-containing protein)
- smgl-1 (Neuroblastoma-amplified sequence)
- cyk-3 (Ubiquitin carboxyl-terminal hydrolase cyk-3)
- mog-5 (putative pre-mRNA-splicing factor ATP-dependent RNA helicase mog-5)
- cpg-1 (Chondroitin proteoglycan 1)
- nxt-1 (NTF2-related export protein)
- rad-51 (DNA repair protein RAD51 homolog)
- sqv-5 (Chondroitin sulfate synthase sqv-5;Hexosyltransferase)
- cye-1 (G1/S-specific cyclin-E)
- npp-13 (Nuclear pore protein)
- nekl-1 (non-specific serine/threonine protein kinase)
- npp-3 (Nuclear Pore complex Protein)
- atl-1 (Serine/threonine-protein kinase ATR;non-specific serine/threonine protein kinase)
- tsr-1 (Xpo1 domain-containing protein)
- stip-1 (Septin and tuftelin-interacting protein 1 homolog;Tuftelin interacting protein N-terminal domain-containing protein)
- cyl-1 (Cyclin L homolog cyl-1)
- syf-3 (Pre-mRNA-splicing factor Syf1/CRNKL1-like C-terminal HAT-repeats domain-containing protein)
- unc-37 (Transcription factor unc-37)
- acox-1.3 (Acyl-coenzyme A oxidase acox-1.3)
- rbx-1 (RING-box protein 1)
- cpg-2 (Chondroitin proteoglycan-2)
- gna-2 (glucosamine-phosphate N-acetyltransferase)
- wee-1.3 (Membrane-associated tyrosine- and threonine-specific cdc2-inhibitory kinase wee-1.3)
- cpl-1 (Cathepsin L-like)
- cyb-3 (G2/mitotic-specific cyclin-B3)
- klp-16 (Kinesin motor domain-containing protein)
- smgl-2 (ATP-dependent RNA helicase DHX34)
- erh-2 (Enhancer of rudimentary homolog 2)
- spk-1 (Serine/threonine-protein kinase spk-1)
- hcp-2 (HoloCentric chromosome binding Protein)
- chk-1 (Serine/threonine-protein kinase chk-1)
